Ss18 (SS18, subunit of BAF chromatin remodeling complex)
Mus musculus, TransmiR v3, ChIP-seq

Level 1: binding at a predicted promoter (97):
mmu-mir-139, mmu-mir-7666, mmu-mir-6996, mmu-mir-181b-2, mmu-mir-721, mmu-mir-28a, mmu-mir-3473e, mmu-mir-449c, mmu-mir-12195, mmu-mir-350, mmu-mir-5118, mmu-mir-3059, mmu-mir-345, mmu-mir-331, mmu-mir-7665, mmu-mir-30a, mmu-mir-125b-2, mmu-mir-199a-2, mmu-mir-6406, mmu-mir-7015, mmu-mir-12183, mmu-mir-12201, mmu-mir-6399, mmu-mir-7011, mmu-mir-1668,
mmu-mir-6416, mmu-mir-6907, mmu-mir-6391, mmu-mir-129-2, mmu-mir-125a, mmu-mir-29a, mmu-mir-1942, mmu-mir-2861, mmu-mir-1970c, mmu-mir-7656, mmu-mir-692-1, mmu-mir-12196, mmu-mir-99b, mmu-mir-125b-1, mmu-mir-6386, mmu-mir-8097, mmu-mir-3084-2, mmu-mir-7054, mmu-mir-135b, mmu-mir-7007, mmu-mir-687, mmu-mir-7081, mmu-mir-5113, mmu-mir-6923, mmu-mir-3960,
mmu-mir-1893, mmu-mir-6374, mmu-mir-9-1, mmu-mir-181a-2, mmu-mir-7063, mmu-mir-449b, mmu-mir-3089, mmu-mir-6346, mmu-mir-3058, mmu-mir-214, mmu-mir-8112, mmu-mir-449a, mmu-mir-6956, mmu-mir-29b-1, mmu-mir-6481, mmu-mir-7061, mmu-mir-6983, mmu-mir-100, mmu-mir-688, mmu-mir-7235, mmu-mir-7226, mmu-mir-7022, mmu-mir-126a, mmu-mir-5104b, mmu-mir-12181,
mmu-mir-204, mmu-mir-30e, mmu-mir-138-2, mmu-let-7e, mmu-mir-1941, mmu-mir-8120, mmu-mir-6927, mmu-mir-5124a, mmu-mir-5108, mmu-mir-670, mmu-mir-30c-1, mmu-mir-196a-1, mmu-mir-6420, mmu-mir-12197, mmu-let-7a-2, mmu-mir-101c, mmu-mir-6236, mmu-mir-30d, mmu-mir-5623, mmu-mir-12198, mmu-mir-3093, mmu-mir-6998

Level 2: binding at a promoter supported by high-throughput data (12):
- mmu-mir-143
- mmu-mir-145a
- mmu-mir-1956
- mmu-mir-199a-1
- mmu-mir-21a
- mmu-mir-302a
- mmu-mir-302b
- mmu-mir-302c
- mmu-mir-302d
- mmu-mir-367
- mmu-mir-6949
- mmu-mir-711
